LESSEL-KREIENKAMP SYNDROME
Homo sapiens, Rat Genome Database disease ontology annotations

A neurodevelopmental disorder characterized by global developmental delay with intellectual disability and speech and language delay apparent from infancy or early childhood.

Identifier: DOID:9003372
Synonyms: LESKRES
Parent terms: is a Neurodevelopmental Disorders
Evidence codes: IAGP association of genotype and phenotype

Genes annotated directly (1):
- AGO2 (argonaute RISC catalytic component 2): IAGP from ClinVar; IAGP from OMIM; IAGP from ClinVar PMID:25741868; 1 more
